Organism: Homo sapiens
Source: miEAA, miRWalk GO mature

microRNAs (22):
hsa-miR-222-3p, hsa-mir-186, hsa-miR-16-5p, hsa-miR-214-3p, hsa-miR-101-3p, hsa-miR-128-3p, hsa-let-7b-5p, hsa-miR-7-5p, hsa-miR-26b-5p, hsa-miR-127-3p, hsa-miR-92a-3p, hsa-miR-21-5p, hsa-miR-124-3p, hsa-miR-155-5p, hsa-miR-150-5p, hsa-miR-625-3p, hsa-miR-148b-3p, hsa-miR-320a-3p, hsa-miR-93-5p, hsa-miR-186-5p, hsa-miR-375-3p, hsa-miR-224-5p

microRNA set: GO0051602 response to electrical stimulus
